# ribonuclease MRP complex

Organism: Candida dubliniensis CD36
Source: Gene Ontology annotations
Aspect: cellular component
Evidence codes: IEA electronic annotation

A ribonucleoprotein complex that contains an RNA molecule of the snoRNA family, and cleaves the rRNA precursor as part of rRNA transcript processing. It also has other roles: In S. cerevisiae it is involved in cell cycle-regulated degradation of daughter cell-specific mRNAs, while in mammalian cells it also enters the mitochondria and processes RNAs to create RNA primers for DNA replication.

Genes annotated directly (1):
- CD36_11670 (uncharacterized protein): part of, IEA

Identifier: GO:0000172
Synonyms: ribonuclease mitochondrial RNA processing complex; RNase MRP complex
Parent terms: is a sno(s)RNA-containing ribonucleoprotein complex; is a endoribonuclease complex
